Organism: Homo sapiens
Source: ChEA3 tissue library, all tissues
Content: genes co-expressed with the factor in samples of this tissue

Co-expressed genes (300):
CDH15, MYL11, MYMK, CHRNG, MYOD1, RAPSN, HSPB2-C11orf52, TNNI1, CAV3, CHRND, MYBPH, SGCA, MYH3, KLHL41, TPM2, HSPB3, MYL1, CAVIN4, CACNG1, TNNT3, STAC3, MYH8, TNNC2, ASB5, HSPB2,
CHRNA1, ENO3, ITGA7, SRPK3, DES, PRKAG3, TNNI2, UNC45B, JPH2, KLHL30, SRL, VGLL2, BIN1, ZNF106, RYR1, TRIM72, ATP1B4, CASQ2, RP11-766F14.2, PDLIM3, ITGB1BP2, MYL6B, ACTC1, TNNC1, HEYL,
FITM1, CACNA1S, HMGN1P14, CALML6, TNNT1, MYBPC1, ALPK3, MYOM3, RP11-93O17.2, C1orf105, CA3, SYPL2, STYXL2, SETD7, RP1-302G2.5, APOBEC2, SCN4A, MYOT, KLHL40, MTHFD2P1, PRR32, SLN, CYB5R1, PDGFA, MYO18B,
CASQ1, RBM24, NEB, NGFR, DCUN1D3, UBTFL9, MYF6, SMYD1, SYNPO2L, GBP1P1, DUSP13B, CHRNB1, MSTN, SMTNL1, PCNX2, TXLNB, PPM1N, MYOZ1, MYPN, CAP2, ACTN2, COX6A2, DOK7, FGF8, MYADML2,
ATP2A1, CORO6, OBSCN, ACTA1, CFL2, LRRC39, SMTNL2, SHD, HJV, PITX3, LDB3, MRAS, SMPX, IP6K3, RP11-43P5.1, MYOM1, RNASEH2B, RPL7P3, PPP1R3C, CKM, RP11-451G4.2, PROB1, ANKRD1, PPARA, NEXN,
TRIM54, RTN2, HTATSF1P1, TUBB6, PYGM, TMEM38A, TRIM55, RPS3AP46, SGCG, GPR85, LMOD3, CACNB1, MYBPC2, KLHL34, SULT1A1, DHRS7C, FNDC5, AMPD1, C10orf71, FHL1, SLC60A2P1, KLHL31, CAPN6, NES, SDC3,
CHST5, MYL4, P2RX6, TTN, SCN5A, MYLK2, AFAP1L1, RP5-928E24.4, XIRP2, GYS1, RPL3L, TCEA3, RPGRIP1, FBP2, TRDN, LRRC17, CLIC4, PLPP7, GPR35, MYH2, ANKRD23, MAMDC2, LMOD2, SH3BGR, TMOD4,
CDKL1, PCDHB1, OLFML2A, TEAD4, NT5C1A, JPH1, FADS3, AGL, PPP1R3A, LRRC14B, PGAM2, FGF18, MEF2C, TSPAN9, COL6A6, LRRC37A, RP11-628J14.1, HRC, RAB12, AK1, LYPD4, KCNJ12, LAMA2, ARPP21, SEMA6C,
AHDC1, CSRP3, IL17B, EMX2, ZNF688, MUSK, MYOZ2, FHL3, PRPF18, SVIL, SHISA4, PACSIN3, SPEG, GPR153, TCAP, CAND2, SSPN, RP11-113I24.1, ADSS1, KLHL38, ACTN3, EEF1A1P31, SIX1, SCUBE1, ADPRHL1,
SSH1, MAMSTR, SPATA4, MYO3B, MSS51, MYO18A, TMEM52, HSPB8, TACC2, PERM1, TBX15, ABLIM3, RP11-154D6.2, USP13, FBXL17, MYOM2, ASB10, VASH2, XIRP1, NRK, RNF122, UBTFL11, SYNPO2, GPC1, MYF5,
ALDH1B1, MYOZ3, KRTAP5-4, KLLN, SMCO1, CH17-472G23.4, YIPF7, HAS1, PPDPFL, RP11-24B13.2, DUSP29, CTD-2299E8.1, DNAJB5, PDE4DIP, CACNA1A, RP11-350G24.2, TTC39C, CMYA5, MB, PEBP4, SIRT2, CTD-2062F14.2, ANKRD2, CD47, LRRC2,
TNNT2, TIMM50, SLC25A48, KBTBD12, PPIL6, AC091493.1, OR8B5P, PGBD4, UCP3, NOG, MFAP5, EFR3B, FEM1A, ASB2, MYH1, ZNF66, ABRA, RP11-29O6.2, AGTR2, LRRC74BNL, ASB15, MMACHC, LRTM1, FBXO40, GFM2

Transcription factor: MYOG (myogenin)
